Disease: Acute type B viral hepatitis
Species: Homo sapiens
Database: DisGeNET, all sources
UMLS: C0276609
Class: Disease or Syndrome

Score below 0.1, mostly text-mined (38):
- GPT (glutamic--pyruvic transaminase)
- IFNG (interferon gamma)
- IL18 (interleukin 18)
- CXCL10 (C-X-C motif chemokine ligand 10)
- AIM2 (absent in melanoma 2)
- CASP1 (caspase 1)
- CD86 (CD86 molecule)
- CD69 (CD69 molecule)
- CCR8 (C-C motif chemokine receptor 8)
- FLT3LG (fms related receptor tyrosine kinase 3 ligand)
- CXCR3 (C-X-C motif chemokine receptor 3)
- GZMB (granzyme B)
- IFI16 (interferon gamma inducible protein 16)
- IFNA2 (interferon alpha 2)
- IFNAR2 (interferon alpha and beta receptor subunit 2)
- IFNB1 (interferon beta 1)
- IL1B (interleukin 1 beta)
- IL1RN (interleukin 1 receptor antagonist)
- IL6 (interleukin 6)
- CXCL8 (C-X-C motif chemokine ligand 8)
- IL10 (interleukin 10)
- MBL2 (mannose binding lectin 2)
- MBP (myelin basic protein)
- CXCL9 (C-X-C motif chemokine ligand 9)
- PLAAT4 (phospholipase A and acyltransferase 4)
- NCR1 (natural cytotoxicity triggering receptor 1)
- PPIP5K1 (diphosphoinositol pentakisphosphate kinase 1)
- FGF21 (fibroblast growth factor 21)
- IL22 (interleukin 22)
- ISYNA1 (inositol-3-phosphate synthase 1)
- IL17D (interleukin 17D)
- MYDGF (myeloid derived growth factor)
- MAVS (mitochondrial antiviral signaling protein)
- IL21 (interleukin 21)
- ERVK-6 (endogenous retrovirus group K member 6, envelope)
- HAVCR2 (hepatitis A virus cellular receptor 2)
- IL27 (interleukin 27)
- ERVK-32 (endogenous retrovirus group K member 32, envelope)
